monoatomic cation transport (GO:0006812)
Homo sapiens, miEAA, GO Annotations indirect mature

microRNAs (196):
hsa-miR-6511b-5p, hsa-miR-3689a-3p, hsa-miR-877-5p, hsa-miR-4452, hsa-miR-125a-5p, hsa-miR-96-5p, hsa-miR-371a-5p, hsa-miR-4472, hsa-miR-1233-3p, hsa-miR-6883-5p, hsa-miR-4423-5p, hsa-miR-548au-5p, hsa-miR-6785-5p, hsa-miR-6781-3p, hsa-miR-548ad-5p, hsa-miR-765, hsa-miR-1236-5p, hsa-miR-16-5p, hsa-miR-128-2-5p, hsa-miR-4492, hsa-miR-6131, hsa-miR-548b-5p, hsa-miR-215-5p, hsa-miR-559, hsa-miR-664a-5p,
hsa-miR-2276-5p, hsa-miR-631, hsa-miR-625-5p, hsa-miR-548n, hsa-miR-548o-5p, hsa-miR-329-5p, hsa-miR-92b-5p, hsa-miR-4735-5p, hsa-miR-124-3p, hsa-miR-6788-3p, hsa-miR-1227-5p, hsa-miR-548w, hsa-miR-8079, hsa-miR-371b-5p, hsa-miR-548i, hsa-miR-3185, hsa-miR-1231, hsa-miR-6784-5p, hsa-miR-103a-3p, hsa-miR-7158-3p, hsa-miR-5010-5p, hsa-miR-6819-3p, hsa-miR-5589-3p, hsa-miR-6811-5p, hsa-miR-1224-3p,
hsa-miR-890, hsa-miR-381-3p, hsa-miR-3611, hsa-miR-5698, hsa-miR-3689b-3p, hsa-miR-324-3p, hsa-let-7a-5p, hsa-miR-6781-5p, hsa-miR-3192-5p, hsa-miR-940, hsa-miR-3663-5p, hsa-miR-6870-5p, hsa-miR-4781-3p, hsa-miR-218-5p, hsa-miR-6749-3p, hsa-miR-1260b, hsa-miR-98-5p, hsa-miR-182-5p, hsa-miR-4505, hsa-miR-3620-3p, hsa-miR-1275, hsa-miR-642a-5p, hsa-miR-6762-5p, hsa-miR-6814-5p, hsa-miR-1228-3p,
hsa-miR-548t-5p, hsa-miR-4524a-3p, hsa-miR-548ab, hsa-miR-128-1-5p, hsa-miR-4515, hsa-miR-3908, hsa-miR-744-3p, hsa-miR-4775, hsa-miR-3655, hsa-miR-4726-5p, hsa-miR-548as-5p, hsa-miR-6892-3p, hsa-miR-192-5p, hsa-miR-1304-3p, hsa-miR-1225-3p, hsa-miR-4761-5p, hsa-miR-548az-5p, hsa-miR-548aq-5p, hsa-miR-4508, hsa-miR-1-3p, hsa-miR-4640-5p, hsa-miR-4739, hsa-miR-1260a, hsa-miR-7106-5p, hsa-miR-3191-3p,
hsa-miR-4680-5p, hsa-miR-2682-3p, hsa-miR-548ar-5p, hsa-miR-4731-3p, hsa-miR-762, hsa-miR-4525, hsa-miR-1281, hsa-miR-6780a-5p, hsa-miR-185-3p, hsa-miR-4433b-5p, hsa-miR-557, hsa-miR-4447, hsa-miR-885-3p, hsa-miR-4701-5p, hsa-miR-1252-5p, hsa-miR-6779-3p, hsa-miR-6877-5p, hsa-miR-6843-3p, hsa-miR-548j-5p, hsa-miR-1245a, hsa-miR-548ay-5p, hsa-miR-4319, hsa-miR-548bb-5p, hsa-miR-3127-3p, hsa-miR-4780,
hsa-miR-5001-5p, hsa-miR-6779-5p, hsa-miR-548am-5p, hsa-miR-548ak, hsa-miR-4524b-3p, hsa-miR-3194-5p, hsa-miR-7111-5p, hsa-miR-632, hsa-miR-548ae-5p, hsa-miR-3689c, hsa-miR-133b, hsa-miR-4728-5p, hsa-miR-1303, hsa-miR-4498, hsa-miR-10a-5p, hsa-miR-1913, hsa-miR-1273h-5p, hsa-miR-6799-5p, hsa-miR-4748, hsa-miR-548c-5p, hsa-miR-6758-3p, hsa-miR-4665-5p, hsa-miR-532-3p, hsa-miR-548d-5p, hsa-miR-664b-3p,
hsa-miR-6765-3p, hsa-miR-548a-5p, hsa-miR-372-5p, hsa-miR-1182, hsa-miR-203b-3p, hsa-miR-3661, hsa-miR-548ap-5p, hsa-miR-149-3p, hsa-miR-125b-5p, hsa-miR-507, hsa-miR-7976, hsa-miR-500b-3p, hsa-miR-5787, hsa-miR-18a-3p, hsa-miR-493-3p, hsa-miR-183-3p, hsa-miR-335-5p, hsa-miR-4723-5p, hsa-miR-616-5p, hsa-miR-6848-3p, hsa-miR-4464, hsa-miR-4801, hsa-miR-3149, hsa-miR-548h-5p, hsa-miR-6081,
hsa-miR-590-3p, hsa-miR-30b-3p, hsa-miR-133a-3p, hsa-miR-2116-3p, hsa-miR-30c-5p, hsa-miR-4794, hsa-miR-4765, hsa-miR-548y, hsa-miR-6778-3p, hsa-miR-373-5p, hsa-miR-6756-3p, hsa-miR-346, hsa-miR-6877-3p, hsa-miR-204-5p, hsa-miR-6845-5p, hsa-miR-4288, hsa-miR-615-3p, hsa-miR-579-3p, hsa-miR-10b-5p, hsa-miR-6501-5p, hsa-miR-26a-5p
